Organism: Canis lupus familiaris
Source: Gene Ontology annotations
Aspect: biological process
Evidence codes: IEA electronic annotation

Genes annotated directly (1):
- SMAD7 (SMAD family member 7): involved in, IEA

Further genes annotated to more specific terms (108):
TWF2, LIX1, CHMP2B, STMN3, SH3GL2, CHMP3, ATP6V0A4, ZFAND1, CHMP2A, PIF1, NSF, VPS4A, DYRK3, STMN4, A0A8I3RZD0, CFL1, FAF2, LOC102153978, VIL1, H2AC25, LOC102154266, ATP2A2, SSRP1, TRIM21, STMN1,
VPS33A, KIF2C, PIK3R4, SH3GL1, KIF18B, KIF19, ATP6V0A2, TRAF2, MTRF1L, ATG12, NAPB, STMN2, CHMP7, TFIP11, MICAL2, AFG2B, EEF2K, WDR1, LAMP2, MTRFR, GSPT2, TECPR1, KIF2B, KIF18A, DNAJC17,
CHMP1A, DSTN, STX17, VPS16, SNAP29, EPG5, RUBCNL, DNAJC6, GRWD1, ETF1, KATNB1, UVRAG, TWF1, LIX1L, CCSAP, ATAD2B, GAK, HEMK1, DHX8, MAP1LC3C, A0A8I3PC87, MRPL58, CHMP4A, TNP1, KIF24,
A0A8I3PNP8, GABARAP, FIGNL1, KIF5B, SUPT16H, NAPA, SNX14, STMND1, NCKAP5, PEX14, MICAL3, RPL23, MTRF1, VMP1, LOC119865728, FIRRM, CFL2, A0A8I3N7J8, A0A8I3NVG1, PYM1, GSPT1, KIF2A, ATG14, ATAD2, A0A8I3PSU8,
MICAL1, MPO, LOC119873859, TCIRG1, NCKAP5L, CHMP4C, VCP, A0A8I3NNB4

GO term: protein-containing complex disassembly
The disaggregation of a protein-containing macromolecular complex into its constituent components.
Identifier: GO:0032984
Synonyms: protein complex disassembly
Parent terms: is a cellular component disassembly; is a protein-containing complex organization
Child terms with annotated genes: protein-DNA-RNA complex disassembly (1); translational termination (9); myosin filament disassembly (1); protein-DNA complex disassembly (11); protein-RNA complex disassembly (9); SNARE complex disassembly (3); protein import into peroxisome matrix, substrate release (1); protein depolymerization (33); vesicle uncoating (7); autophagosome maturation (32); exon-exon junction complex disassembly (1); beta-catenin destruction complex disassembly (1); TORC2 complex disassembly (1)
